Organism: Homo sapiens
Source: Probes & Drugs

Targets (23):
- PRKACA (protein kinase cAMP-activated catalytic subunit alpha): biochemical pActivity 4.64
- OPA1 (OPA1 mitochondrial dynamin like GTPase): inhibitor; biochemical pActivity 5.73
- HSP90B1 (heat shock protein 90 beta family member 1): inhibitor; biochemical pActivity 5.83
- PRKCB (protein kinase C beta): biochemical pActivity 6.0
- PGK1 (phosphoglycerate kinase 1): inhibitor; biochemical pActivity 7.69
- MDN1 (midasin AAA ATPase 1): inhibitor; biochemical pActivity 5.69
- MAP2K1 (mitogen-activated protein kinase kinase 1): inhibitor; biochemical pActivity 5.71
- GARS1 (glycyl-tRNA synthetase 1): inhibitor; biochemical pActivity 5.78
- PRKCA (protein kinase C alpha): inhibitor; biochemical pActivity 5.65
- GSK3A (glycogen synthase kinase 3 alpha): inhibitor; biochemical pActivity 6.31
- PRKCD (protein kinase C delta): inhibitor; biochemical pActivity 5.63
- NQO1 (NAD(P)H quinone dehydrogenase 1): inhibitor; biochemical pActivity 5.82
- NNT (nicotinamide nucleotide transhydrogenase): inhibitor; biochemical pActivity 5.87
- PRKCG (protein kinase C gamma): biochemical pActivity 6.0
- AKT1 (AKT serine/threonine kinase 1): inhibitor; biochemical pActivity 5.75
- ERBB3 (erb-b2 receptor tyrosine kinase 3): inhibitor; biochemical pActivity 5.82
- TNIK (TRAF2 and NCK interacting kinase): inhibitor; biochemical pActivity 5.73
- MAP2K2 (mitogen-activated protein kinase kinase 2): inhibitor; biochemical pActivity 5.8
- GSK3B (glycogen synthase kinase 3 beta): inhibitor; biochemical pActivity 6.46
- CDC42 (cell division cycle 42): inhibitor; biochemical pActivity 5.88
- VDAC3 (voltage dependent anion channel 3): inhibitor; biochemical pActivity 5.71
- DYNC1LI1 (dynein cytoplasmic 1 light intermediate chain 1): inhibitor; biochemical pActivity 5.84
- MYLK3 (myosin light chain kinase 3): inhibitor; biochemical pActivity 5.87

Compound: RO0317482-000
